Organism: Homo sapiens
Source: singleCellBase
Tissue: Blood

Markers, PMID 31311800 (3):
- INS (insulin)
- MAFA (MAF bZIP transcription factor A)
- PDX1 (pancreatic and duodenal homeobox 1)

Cell type: Endocrine cells, Blood
Papers: Early Detection of Peripheral Blood Cell Signature in Children Developing beta-Cell Autoimmunity at a Young Age
